Organism: Homo sapiens
Source: Gene Ontology annotations
Aspect: biological process
Evidence codes: IEA electronic annotation; IMP mutant phenotype

Genes annotated directly (2):
- NPPC (natriuretic peptide C): involved in, IEA
- TSHR (thyroid stimulating hormone receptor): involved in, IMP PMID:12045258

Further genes annotated to more specific terms (2):
SLC5A5, TIFAB

GO term: cellular response to glycoprotein
Any process that results in a change in state or activity of a cell (in terms of movement, secretion, enzyme production, gene expression, etc.) as a result of a glycoprotein stimulus.
Identifier: GO:1904588
Synonyms: cellular response to glycoproteins
Parent terms: is a cellular response to oxygen-containing compound; is a response to glycoprotein
Child terms with annotated genes: cellular response to Thyroid stimulating hormone (2)
